Ehlers-Danlos syndrome kyphoscoliotic type 1
Rattus norvegicus, Rat Genome Database disease ontology annotations

An Ehlers-Danlos syndrome that is characterized by severe muscle hypotonia at birth, generalized joint laxity, scoliosis at birth, and scleral fragility and rupture of the ocular globe and that has material basis in homozygous or compound heterozygous mutation in the gene encoding lysyl hydroxylase (PLOD1) on chromosome 1p36.

Identifier: DOID:0080734
Synonyms: cerebral gigantism nevo type; EDS6; EDS6A; EDS VI; Ehlers-Danlos syndrome, hydroxylysine-deficient; Ehlers-Danlos syndrome, kyphoscoliotic type
Parent terms: is a autosomal recessive disease; is a Ehlers-Danlos syndrome
Evidence codes: ISO sequence orthology

Genes annotated directly (3):
- Mfn2 (mitofusin 2): ISO from ClinVar
- Plod1 (procollagen-lysine, 2-oxoglutarate 5-dioxygenase 1): ISO from OMIM; ISO from ClinVar PMID:10329027; ISO from ClinVar PMID:10502784; 1 more
- Vps13d (vacuolar protein sorting 13 homolog D): ISO from ClinVar PMID:10874315
